# spinocerebellar ataxia 46

Organism: Homo sapiens
Source: GenCC gene-disease validity submissions

Genes (1):
- PLD3 (phospholipase D family member 3): limited (autosomal dominant, Labcorp Genetics (formerly Invitae)) PMID:29053796; supportive (autosomal dominant, Orphanet) PMID:29847346; moderate (autosomal dominant, PanelApp Australia) PMID:29053796 PMID:30312375

Identifier: MONDO:0033481
